TET1 (tet methylcytosine dioxygenase 1)
Homo sapiens, ChEA3 tissue library, cervix

Content: genes co-expressed with the factor in samples of this tissue

Co-expressed genes (300):
RAB6C-AS1, RP11-89K11.1, NRG2, ZNF512, BBOF1, REP15, TNNI3K, RP11-611O2.3, TP53TG3D, SMIM10L2B, SCAMP1, CH17-13I23.3, SEPTIN14P19, RGS5, ANKRD20A17P, AC009120.3, TEX21P, KCNC2, HSD3BP5, ERICH6, AC010547.9, CCM2L, WEE2, EDN3, ERICH3,
SMIM10L2A, NRXN1, RAB28P5, MIPEPP3, AC244489.1, GNRHR, RP11-266K4.1, GCSHP3, ARSL, TDH, CFAP47, CAPN3, RP11-553K23.2, TBC1D26, OR5BK1P, TPBGL, LMOD1, RP11-301M17.1, MFAP3L, RFPL1, FXYD6, PLAC9, THBS4, ASXL3, GLUD2,
TRIM26BP, DEFB109D, ADH1A, FAM91A3P, DPYS, ACSM5, IQUB, RP11-73B2.6, NTF3, ENHO, KCNJ10, AC213203.1, RP11-182J1.14, ACSM1, CTD-2547E10.6, CTD-2313N18.7, TSPEAR, GUCY2C, ABCB1, OR2A1, RP11-522B15.6, PTCHD3P1, ZNF705A, CYP4F25P, H3-7,
DEFB109A, GPAA1P1, FAM90A26, UBE2Q2P6, UGT2B7, CDX1, NUS1P2, RP11-403I13.9, CCDC196, TEX26, RP11-403I13.4, AC055876.1, RP11-65B7.2, ERLEC1P1, IGSF22, RP11-119J18.1, INHCAP, RP11-848G14.2, FIGNL2, LINC02881, CYP2G1P, PFN1P8, OR7E101P, EVX1, RIMBP2,
RP11-369J21.13, FAM90A2P, PGBD4P3, CSPG4P5, HMGN2P15, RP11-763B22.3, RP11-113C12.4, DEFB109B, GPR79P, TRBV27, UGT2A3, GLUD1P2, RP11-307N16.6, TRGV2, TMEM238L, TSTD3P, H3P4, RP11-690I21.3, RP11-343C2.7, AC090958.5, ZNF727, RFLNA, MTTP, VSTM2A, RP11-96C23.11,
RP11-508N22.9, RP11-74M13.5, RP11-141C7.2, CDR1, FXYD6-FXYD2, UBE2Q2P11, RP11-433C9.3, CTD-2285G11.1, CADM3, CLDN34, PPP1R2P2, OR5BT1P, REG3A, ANKRD62P1, MGAM2, ACSM5P1, RP11-100G15.10, MYCN, AP002884.2, MRPL42P4, TMEM191B, TRGV1, RSU1P3, ACR, IGKJ1,
BMS1P21, DLGAP2, PRSS2, FAM187B2P, AC016582.2, RP11-206L10.8, PTP4A1P6, ADH1C, RP11-478C6.2, CCDC181, ANTXRLP1, GLUD1P6, CILP, RP11-885B4.2, IGKJ2, DSG1, PFN1P4, RP11-15B24.3, RP11-402G3.5, UBE2Q2P16, OR52V1P, AC096579.13, PGAM2, RP11-211N8.3, LINC02572,
MUC22, RP11-848P1.9, PRAC2, SHISA6, RP11-481L19.3, PPP1R2B, AC023908.1, AC005779.2, RAB44, CLVS2, IGKJ4, RP5-937E21.8, PPP1R2P1, ADGRF5, CYP4F24P, ADAMTS19, STAB2, ZNF729, AC131097.4, RNF186, RP6-24A23.6, AL365273.1, FAM3D, RP11-795F19.5, CD27,
RP11-81A22.5, ZCCHC18, PNOC, TMC3, IDSP1, RP1-131F15.2, RP11-382B18.5, AC007875.2, RP11-123K3.4, PAH, LDC1P, PRSS51, CEACAM20, DIRC3, OR5BA1P, RP11-236F9.2, AC004381.8, RP11-303G3.6, CFAP99, CHST4, RP11-741G21.1, MRPL35P3, FOXD3, DES, SAA2-SAA4,
FAM90A1, RP11-166N6.3, SYT14P1, PFN1P3, PKHD1L1, BP-2171C21.2, GXYLT1P4, SIGLEC6, RP13-210D15.4, RP11-844P9.2, SPDYE18, XKR7, HCG22, FAM238A, CRNN, CA3, RP11-23J9.7, RP13-33H18.1, CTD-2666L21.1, TRIL, FXYD2, RP11-98L12.2, PARP4P3, PFN1P10, RP13-210D15.9,
RP11-574E24.3, RP11-84A14.6, FAM90A12, KRT1, RP11-404P21.9, KRT18P60, CTD-2104P17.1, CCDC179, RP11-262H14.11, CALCB, ACOT6, SSPOP, KRTDAP, RTL1, LAMP5, TSSK1B, AC093724.2, RP11-340E6.1, PLGLB2, RP11-1036E20.7, GOLGA8M, RP11-613H2.1, GS1-259H13.13, KIZ, FMO2,
MUC3A, AC130709.1, RP4-777O23.3, SMURF2P1, RP11-472I20.5, KIF28P, MYBPC1, ADAM20P1, OR52H2P, SIGLEC17P, SCGB2A2, ZCCHC12, AC144568.4, RP11-119D9.4, CTC-250P20.2, RP11-505K9.4, RP1-172N19.1, TPTE2P1, RPL23AP51, SPINK7, RP11-403P17.5, SLC6A21P, ITLN2, RBBP4P2, TAS2R12P
